Gene list: MP_ABNORMAL_SUSCEPTIBILITY_TO_ORTHOMYXOVIRIDAE_INFECTION
Species: Mus musculus
Database: MSigDB 2026.2.Mm, Mammalian Phenotype Ontology
Description: any anomaly in the likelihood that an organism will develop ill effects from infection with one of the viruses whose genomes are composed of several (six to eight) segments of single-stranded RNA or from components of or toxins produced by a virus from this Family
Exact source: MP:0020945

Members (45):
1700016L21Rik Ace2 Adar Alox8 Arhgef2 Bpifa1 Ccl3 Cd207 Cd59a Eif2ak2 Havcr2 Hcfc2 Ifitm3 Ifnar1 Ifnar2 Ifnl3 Ifnlr1 Igdcc4 Igha Ikbke Il36g Irf7 Klrc1 Kpna4 Lsm3
Lst1 Ncf1 Ncr1 Nlrx1 Olah Padi4 Ppm1d Psmb9 Reg3g Sertad3 Sftpa1 Sftpd Socs4 Ticam1 Tlr4 Tmprss2 Trim35 Ubl7 Wfdc1 Zup1
